# L3.3

Organism: Homo sapiens
Source: Enrichr library DepMap CRISPR GeneDependency CellLines 2023
Set type: genes whose CRISPR knockout reduces the fitness of a cancer cell line
Resource: https://depmap.org/

Genes (462):
MRPS26 CPNE5 ZFX LGALS9B TRIT1 MTERF3 YME1L1 HOXC4 ANKRD49 EHMT2 LCN6 HOXB5 TMEM270 UCK1 GPI PPTC7 SCO1 SGCE COQ9 UBA6 ATP5MC1 CDH24 MRPL44 NFKBIE ARID2
MRPL16 CIT ACTRT3 SERF2 NDUFA5 EXOC8 DNLZ CEBPB MIOS TSFM PCM1 CARS2 DET1 RPP25L TACC3 UBR5 JMJD6 OLA1 HSPA14 PPP1R3E KIF2C HUS1 RASA4 MYO9B ATP5PO
PIAS1 OVGP1 HARS2 NSUN5 EARS2 MRPL50 NFIA TSLIG3B MTRFR TWNK METTL1 MARVELD3 RIPK4 TRNAU1AP ADPRS AMY2A CDK6 MRM1 TRIM9 SPINT1 ABHD11 C2orf68 SRSF9 MIPEP GOLGA6B
PRDM10 CCDC51 PIGH HECTD1 TRIP13 TWF1 TIMM17A SREBF1 SAMD4B EGLN1 PRPF39 RRAD NPB DOLK VMO1 CNOT9 POT1 STARD7 NDUFAF4 ARL4D SNX32 NDUFS3 TSC22D2 H2AC25 MYBL2
RBBP7 CLPP PFAS MRPS30 YWHAG GRSF1 MRPL19 IMPDH2 TUFM SSX5 GTSE1 SETD5 PSMB11 ERBB3 DDA1 EPOP KRTAP4-3 TAX1BP3 NR2C2AP TFAP2A CIAO2A SMARCA4 P4HTM MRM3 GLIS1
FBLIM1 EXOC2 TFAP4 COP1 LTB4R UBE2S ENO1 C17orf58 GLMN PVRIG ARF1 MTG1 RHOF SUGP2 SPAG5 TTYH2 RICTOR MRPL15 LLPH LIN9 PPIH SELENOH NDUFC1 GADD45GIP1 ATP23
UBE2Z NME2 ZNF217 SVBP YPEL1 ZNF638 SMIM3 OST4 RCC1L SCARB1 UQCRQ TAFAZZIN EGLN3 ERBB2 SETDB1 ALDOC BNIP3 MRPS35 HOXD13 HEMK2 PPIAL4G HAP1 YWHAB PC DPH6
BARD1 PTDSS1 SHLD2 HNRNPR KIFBP PEX1 XYLT2 THOC6 GJA3 STXBP3 MAP3K11 KRTAP5-1 ZFP36L2 NASP CASKIN2 GGCX IQCN MBLAC1 PDCD6IP COX18 RRAGA FIS1 LTF PFKFB4 PTCD1
REXO2 HNRNPUL2 DERL2 NAA30 HAPSTR1 SELENOI ATP6V0E1 ZFC3H1 ATP5MK YPEL3 LYRM2 KATNB1 NDUFB6 RSAD1 NOA1 MTERF4 BAZ1B SINHCAF MRPS18B BMP8B IDH3A STK3 BRMS1 MRPL40 XKR7
ZNF511 COX6C TEKT2 CNOT2 SLC35B2 TADA2A DPM2 MRPS9 PRKAR2A IGSF3 UBE2A SLC25A26 WRAP53 MLX OR8A1 PPA2 SOWAHC HNRNPA1 DAP MAIP1 SLIRP PRKRIP1 TEDC2 IGLON5 RNF123
NOAZFP PRR7 PARL LCE3A FOXO3 ZZZ3 SIMC1 NDUFS2 GTSF1 KLF5 THAP5 COA3 MRPL18 IFRD2 NOTCH1 MRPL1 CEBPD FAF2 MOK FBXO11 ZC3H13 FARS2 COA7 SACK1G NDE1
TBC1D28 LST1 MRPL14 AKTIP LARP6 STRIP1 ARHGAP11A MRPL12 AURKAIP1 NSMCE1 ARMC10 DUXA GMNN MRPL9 COX10 BOLA3 NGRN SCG5 MPV17L2 COX11 TLCD1 SLC38A2 CASC3 PCNX3 XRCC2
MRPL17 EPC2 LARS2 FAAP100 FAR2 ADAT3 POLG GLRX5 HOXC11 MRPL46 RHBDF1 GCN1 SETD2 C2orf15 STN1 MRPS27 MPRIP GPX8 MRPS7 TIE1 AKT1 HES1 MRPL54 NDUFB4 PET117
HK2 SCGB2A1 BLTP2 SACK1C TIMM8A TAF1D STX4 DROSHA PARS2 AVPR1A AIFM1 PRDX2 CTNND1 RILP TCERG1 VOPP1 PITRM1 DRG1 HSD17B10 SMIM7 AARS2 RARS2 USP17L13 CISD3 HSF1
EED TEFM MAFF ZNF730 SLC7A13 AASDHPPT ARL10 MYO15A HYAL2 ANKRD65 KMT5B MCMBP IPO5 HNRNPA2B1 NDUFA6 UQCR11 GTPBP8 GATC WDR48 FAM162A TUBG2 NFE2L2 METTL15 ARHGAP27 SLC25A5
NUTM2A RNF168 DDN TMEM11 CYB561 MAFK WAPL CERS2 P2RY6 DNAJC30 MRPL48 SP9 NDUFAF3 CFAP276 TECR ZFP36L1 FBXO47 PDZD4 NXT1 H2AC8 ZNF593 KRAS TEN1 QRSL1 EXT1
FAM229A SSR2 ATP5ME FAM25A ITM2B NAMPT CCDC12 CTNNA1 MRPS28 RMND5A WDR54 H2AC7 SLC33A1 VPS53 C1QBP CITED4 POFUT1 PIK3CA HCFC1R1 WARS2 ASNSD1 RPUSD3 KIF18B OR7G2 ERAL1
METTL17 INTS10 KCTD5 CCDC137 MRPS6 FOXL2 MRPL23 LSM12 MRPS31 LAP3 DEPDC1 THRAP3 WNK4 MARK2 RELA RPUSD4 BIRC6 H3C11 ARHGAP1 H1-2 PARN LAMTOR4 KIAA1143 POLG2 HIGD2A
HNRNPA1L2 COQ2 STEAP2 CNIH4 NFE2L3 MANF PKN2 TNPO1 ICE2 MRPL3 KRTAP10-9 OR2T2
